Organism: Mus musculus
Source: Enrichr library CellMarker 2024
Set type: marker genes of a cell type
Resource: http://bio-bigdata.hrbmu.edu.cn/CellMarker/

Genes (22):
Cox6a2, Dipk2a, Eif5a2, Esrrg, Etv6, Fam43a, Hadhb, Hapln4, Iqgap2, Kcnj9, Mitf, Moxd1, Nefh, Nog, Nxph2, Prss23, Slit1, Slit2, St6galnac5, Syt2, Tac1, Vamp1

Gene set: Basket Cell Brain Mouse
